ZNF529 (zinc finger protein 529)
Homo sapiens, ChEA3 tissue library, lymphatic

Content: genes co-expressed with the factor in samples of this tissue

Co-expressed genes (300):
ZNF345, ZC3H6, RP11-1023L17.1, TMEM260, ZNF596, DET1, HLA-L, ZNF154, GANC, POLR1HASP, KIF27, TIMM23B, ZNF605, RRN3P1, ZNF137P, RP11-252A24.2, LRRC37BP1, NBPF12, GTF2IP12, RP11-574K11.31, RP11-504P24.3, ZNF550, SLC71A3P, AC005154.7, WHAMMP3,
TAF1, ZNF765, NBPF11, RP11-345P4.6, TEX21P, ZNF383, RP11-43F13.1, ZNF761, LINC01347, AC093642.5, RP11-33B1.1, ZBTB35, ADCY10P1, LINC00680, RP1-283E3.4, ERVK3-1, RP11-274B21.2, PARGP1, TPTEP1, C10orf143, ZFP90, UBE2Q2P1, BANP, R3HDM2, LRRC37B,
AC007875.2, MRPS31P5, RP11-384K6.6, ZNF518A, SDHAP1, LASP1NB, CASP8AP2, BMS1P1, ANKRD20A5P, ZNF785, TRGV2, FDPSP7, ACYP2, CCDC200, RRN3P3, PIGL, NKAPP1, CCDC180, RP3-465N24.5, SMIM8, AC008132.13, ARHGEF38, BMS1P4, RFPL3S, TMEM191C,
FBXO24, SUZ12P1, ZNF839, RP11-496H1.1, GNRHR, AGAP4, MATN1, PLGLB1, SPDYE1, FAM90A2P, ZNF891, RP11-106M3.2, NSUN6, AP000304.12, CHFR, C2orf92, DCP1A, KCNJ13, CSNK1G1, CROCCP2, RP13-726E6.2, RP11-763B22.3, AC009120.3, ZNF718, CICP16,
AF011889.5, AC213203.1, CH17-472G23.2, TAC4, ALG1L2, UBE2Q2P2, CTD-2666L21.1, TMF1, FAM238A, RP11-128B16.5, RP11-295P9.13, RP4-614O4.11, CROCCP3, RP11-6L6.2, RRN3P2, DMAC2L, STPG4, NBPF1, AC010980.2, GFOD3P, HCG22, RP11-206L10.8, TRIM17, CSPG4P10, JRK,
RP11-894J14.5, TDH, TMEM265, RBM5, THTPA, AC068279.3, HCG27, VPS11, TRGV1, FER1L5, BMS1P2, BRD3OS, RCAN3, AC092835.2, RP11-141C7.2, ENPP7P1, PFN1P4, AGAP5, RP11-15H20.8, ZC3H12B, ZC3H10, CD99P1, RBM4B, WASHC2EP, RP11-885B4.2,
PDPK1, RP11-402G3.5, PDXDC2P, GAPDHS, RP11-303G3.6, RPSAP41, RPL23AP87, DEFB109B, CTD-2547E10.6, CTD-2313N18.7, PDPK2P, TMEM191A, TRPC5OS, AC010547.9, FUT4, LINC00674, INCA1, RP11-89K11.1, RP11-73B2.6, RP11-453E17.3, BMS1P7, ANOS2P, PPP1R2, AC005779.2, EIF4ENIF1,
HSFY2, NBPF5P, ANKRD18CP, DNASE1, ZNF286B, WEE2, SPDYE18, PDPR, RP11-111F5.5, SMURF2P1, STRIP1, CCDC150P1, RP11-505K9.4, MRPL35P3, HEATR4, RP11-6B6.3, RP11-113C12.4, GS1-259H13.13, RP1-172N19.1, RP5-937E21.8, ADAM20P1, RP11-795F19.5, CDIPTOSP, FIGNL2, RIOX1,
RPL23AP1, SSUH2, TSSK1B, TBC1D26, PGBD4P3, RP11-392E22.5, DEFB109D, MRPS31P4, PIGBOS1, FAM236A, RP11-123K3.4, PDZK1P1, RAB28P5, OR7E126P, AC096579.13, XX-CR54.1, RP11-343C2.7, CCDC179, RFX4, MIPEPP3, RP11-382B18.5, GPR79P, FAM231D, PAGE2B, CAPN3,
PFN1P8, WASHC2FP, RP11-756A22.7, TPTE2P2, ARMH4, RAB11FIP2, RP11-402G3.3, SPNS1, IFT70B, H2BC1, NOL12, LA16C-306E5.2, TRIM26BP, AC016582.2, ZNF519, TMEM161B, SMIM2, ROCK1, AGAP7P, KIZ, SPDYE15, CXorf51B, NUPR2, TPTE, RBBP4P2,
SAPCD1, ZNF337, AP000347.2, RNY4P13, RP11-574E24.3, RPL23AP53, NEURL4, CTB-161M19.2, AP4B1, STARD5, ATE1OSP, XX-FW81066F1.2, HMGB3P20, AC004381.8, C16orf82, CST13P, ESRRAP2, RP1-37E16.12, OR7E47P, SUGT1, CREB1, RNASE11, SERGEF, AGAP10P, ZNF512,
RP11-58E21.1, PARG, AC130709.1, ERCC4, PPP1R2B, RP3-511B24.5, SUGT1P1, ARK2N, CATSPERZ, SUGT1P2, RPS21P4, TUBA3C, EPC1, DUSP19, RP13-33H18.1, PSPC1P1, RP11-262H14.11, PRIM2, SRP54-AS1, AC097374.2, CFAP99, RP11-495P10.10, CECR7, RP11-343C2.9, ALX3
